Organism: Homo sapiens
Source: Alliance of Genome Resources disease annotations
Evidence codes: IAGP association of genotype and phenotype

Associated genes (1):
- GPX3 (glutathione peroxidase 3): implicated, IAGP PMID:18096833

Shown not to apply (1):
- GPX3 : not implicated, IAGP PMID:19095977

Further genes annotated to more specific terms (2):
- F3 (coagulation factor III, tissue factor)
- THBD (thrombomodulin)

Disease: intracranial thrombosis
Formation or presence of a blood clot (THROMBUS) in a blood vessel within the SKULL. Intracranial thrombosis can lead to thrombotic occlusions and BRAIN INFARCTION. The majority of the thrombotic occlusions are associated with ATHEROSCLEROSIS.
Identifier: DOID:4193
Synonyms: brain thromboses; brain thrombosis; Brain Thrombus; cerebral thromboses; Cerebral Thrombosis; cerebral thrombus
Parent terms: is a Intracranial Embolism and Thrombosis
Child terms with annotated genes: carotid artery thrombosis (2)
